Organism: Rattus norvegicus
Source: Rat Genome Database disease ontology annotations
Evidence codes: ISO sequence orthology

Genes annotated directly (8):
- Ceacam16 (CEA cell adhesion molecule 16, tectorial membrane component): ISO from ClinVar PMID:25741868
- Foxi1 (forkhead box I1): ISO from OMIM; ISO from ClinVar PMID:20809947
- Kcnj10 (potassium inwardly-rectifying channel, subfamily J, member 10): ISO from OMIM; ISO from ClinVar PMID:19289823
- Lmna (lamin A/C): ISO from ClinVar PMID:21465660; ISO from ClinVar PMID:24033266
- Myo7a (myosin VIIA): ISO from ClinVar PMID:24033266
- Otog (otogelin): ISO from ClinVar PMID:25741868
- Pax3 (paired box 3): ISO from ClinVar PMID:25741868
- Slc26a4 (solute carrier family 26 member 4): ISO from OMIM; ISO from ClinVar PMID:10190331; ISO PMID:11317356; 6 more

Disease: autosomal recessive nonsyndromic deafness 4
An autosomal recessive nonsyndromic deafness that has material basis in mutation in the SLC26A4 gene on chromosome 7q22.
Identifier: DOID:0110498
Synonyms: autosomal recessive deafness 4; AUTOSOMAL RECESSIVE NONSYNDROMIC HEARING LOSS 4; DFNB4; ENLARGED VESTIBULAR AQUEDUCT SYNDROME; FOXI1-RELATED CONDITION; neurosensory nonsyndromic recessive deafness 4
Parent terms: is a enlarged vestibular aqueduct; is a autosomal recessive nonsyndromic deafness
